# FOXD4L6 (forkhead box D4 like 6)

Organism: Homo sapiens
Source: ChEA3 tissue library, circulatory
Content: genes co-expressed with the factor in samples of this tissue

Co-expressed genes (300):
ATP5F1AP4, RP11-326A19.2, RP11-304C16.3, TBC1D3P3, MPPED1, GM2AP1, PTGER4P2, SLC2A6, CHST1, RP5-903E17.2, SLC22A14, SCAMP5, ARHGDIG, PCDHA2, SLC22A24, PLA2G4C, CRYBB3, CADM3, PDIA2, CCNA1, ESPNP, CTC-326K19.6, RP1-4G17.5, ZKSCAN7P1, RFPL4A,
RP11-546B8.6, KIF1C, SRPX2, NCR2, CD79A, HES2, FOXR2, ESX1, IL27RA, FCHSD1, VTA1P2, SLC43A2, NADK, OCM, DKK3, EFNB1, SLC4A11, RP11-5P18.10, RP11-510M2.8, GPX1, GMIP, TG, ATP6V0A4, AC004837.3, HOXB4,
RNASE9, BCAT2, CTSZ, VHLL, NPFFR2, PLCB2, CLMB, CYTL1, PGAP6, DBNDD1, TRIP10, CTXN3, PVR, KIFC2, RP11-338L22.3, RP11-261C10.7, TUSC2, EFCAB8, SLC9A5, DPP7, SHARPIN, PCYOX1L, SERPINE1, CER1, RNF121,
STK25, WHR1B, TMEM54, TMEM102, MOGS, RSAD1, SPMAP2L, RHOC, SULF2, DNASE1L1, RPL39P34, FDXR, PHETA1, MEF2B, FADS3, BCL2L1, CDK2AP2P2, OR6C6, PSORS1C2, SEMA3G, LRRC66, PGAM1P1, ZFP92, RELL2, SPATA20,
GRIN3B, TRMT1, HGS, GRN, VSIG2, ADGRG1, RP11-228M15.1, RP11-761N21.2, SCRIB, IL22, CCDC78, MAPK11, IGKV1OR2-2, ATP13A2, SLC25A51P2, FSD1, KLHL17, PCDHB8, ATP6AP1, HAGHL, SYNGR2, SPAAR, HES7, SLC27A4, ZDHHC8,
CCDC17, CBARP, CEL, TNK1, PCDH1, CAPN10, NME4, DUX4L50, DNASE1L2, LRATD1, TSC22D4, NECTIN2, U47924.6, AK1, EPOR, TYK2, CMTM1, RGS11, HMOX2, LIMK1, GPR108, FOXD4L4, RGS19, ZNF341, P2RY2,
PLPPR3, RP3-336K20__B.2, TRMT2A, FOXD4L1, RFLNA, CTXN1, HSF1, CERS1, CFAP46, CBY2, ODAD3, LRRC71, PIGZ, SELENOO, TRIM46, CTSB, LMTK1, HAGH, RP11-146D12.5, HYAL3, FBXW9, SIN3B, PLEKHM1, ELMO3, FAM166AP4,
RAB40AL, SERTM1, KAT2A, ATG4B, IL9RP4, GBX2, SERPINA7, SLC75A1, SNAPC4, MCAM, COL11A2, SENP3, LYPLA2, ASIC3, PNKP, CTA-963H5.5, ULK3, TCAF2P1, RP11-63K6.5, SRC, RAB5C, VAT1, NEURL4, MAP3K10, FAM131C,
TNFRSF6B, ST6GALNAC4, KRT8P42, MON1A, ESS2, RP4-669L17.8, FZR1, AC027612.4, ZGLP1, HBQ1, GALNT6, TEPSIN, CPTP, TMEM259, MICALL1, INPP5E, NPIPB11, FAM3D, HPCAL1, OSBPL7, IL32, TEX29, TCP11X2, COL4A6, GPR37,
ZNF692, GAA, TMEM132A, SCNN1D, MSMB, ABCG4, PLCB3, CENPT, RAB44, MIR1199, ITGB3, RHBDF2, CARD11, MAN2B2, TMEM161A, TPRN, CYSRT1, SPATA25, CCDC154, CSNK1E, SPINDOC, TBC1D3D, XKR8, SLC45A1, TINAGL1,
WRAP73, TRABD, SNORC, GPS1, COP1P1, POMT2, RABGGTA, ROBO4, EPOP, CDC34, PAOX, ATP5MF-PTCD1, PDCL2, COL27A1, POMT1, RAB11FIP3, SAMD10, MGAT5B, TMEM74B, SLC33A2, AC092421.1, AP5Z1, GORASP1, SAXO4, URAHP,
REEP6, TMOD4, AGRN, CC2D1B, SYT3, PRSS23, TMEM177, CHMP6, KATNB1, DAGLA, ABC13-47488600E17.1, MED25, PHOSPHO1, RP11-104D21.1, PGF, MAP1S, KRTAP22-1, KRTAP5-2, SNRPD2P2, MYO1C, GRID2IP, GNRHR2P1, RP11-182J1.14, ABC13-48559800H2.1, GGA1
